microRNA set: negative regulation of peptidyl-lysine crotonylation (GO:0120094)
Species: Homo sapiens
Database: miEAA, GO Annotations indirect mature

microRNAs (1):
hsa-miR-141-3p
